Organism: Mus musculus
Source: miEAA, GO Annotations indirect mature

microRNAs (93):
mmu-miR-19b-3p, mmu-miR-31-5p, mmu-miR-125a-5p, mmu-miR-202-3p, mmu-miR-135a-2-3p, mmu-miR-106a-5p, mmu-miR-3082-3p, mmu-miR-466d-5p, mmu-miR-362-3p, mmu-miR-654-3p, mmu-miR-144-3p, mmu-miR-1946b, mmu-miR-128-3p, mmu-miR-692, mmu-miR-5133, mmu-miR-214-3p, mmu-miR-133a-3p, mmu-miR-466e-3p, mmu-miR-22-3p, mmu-miR-351-5p, mmu-miR-106b-5p, mmu-miR-3473a, mmu-miR-125b-5p, mmu-miR-466l-3p, mmu-miR-3089-5p,
mmu-miR-23b-3p, mmu-let-7e-5p, mmu-let-7b-5p, mmu-miR-1a-3p, mmu-miR-188-3p, mmu-miR-344d-3p, mmu-miR-1946a, mmu-miR-882, mmu-let-7a-5p, mmu-miR-3473c, mmu-miR-292a-5p, mmu-miR-376b-3p, mmu-miR-466i-3p, mmu-miR-871-5p, mmu-miR-155-5p, mmu-miR-26b-5p, mmu-miR-1195, mmu-miR-669m-3p, mmu-miR-466d-3p, mmu-miR-297b-3p, mmu-miR-410-3p, mmu-miR-1894-5p, mmu-miR-1942, mmu-miR-93-5p, mmu-miR-181a-5p,
mmu-miR-124-3p, mmu-miR-17-5p, mmu-miR-338-5p, mmu-miR-466i-5p, mmu-miR-466a-3p, mmu-miR-758-3p, mmu-miR-27a-3p, mmu-miR-223-3p, mmu-miR-466l-5p, mmu-miR-20a-5p, mmu-miR-344e-3p, mmu-miR-709, mmu-miR-449a-5p, mmu-miR-875-5p, mmu-miR-340-5p, mmu-miR-466f-3p, mmu-miR-146b-5p, mmu-miR-466k, mmu-miR-669f-3p, mmu-miR-24-3p, mmu-miR-3082-5p, mmu-miR-15a-5p, mmu-miR-467g, mmu-miR-466n-3p, mmu-miR-30e-5p,
mmu-miR-155-3p, mmu-miR-883a-5p, mmu-miR-9-5p, mmu-miR-146a-5p, mmu-miR-369-3p, mmu-miR-329-3p, mmu-miR-146a-3p, mmu-miR-3102-3p, mmu-miR-374b-5p, mmu-miR-150-5p, mmu-miR-3057-3p, mmu-miR-185-5p, mmu-miR-290a-5p, mmu-miR-206-3p, mmu-miR-466h-3p, mmu-miR-34b-5p, mmu-miR-5130, mmu-miR-23a-3p

microRNA set: cellular response to cytokine stimulus (GO:0071345)
